microRNA set: IFI30
Species: Homo sapiens
Database: miEAA, miRTarBase mature

microRNAs (1):
hsa-miR-149-5p
